# JMU-RTK-2

Organism: Homo sapiens
Source: Enrichr library DepMap CRISPR GeneDependency CellLines 2023
Set type: genes whose CRISPR knockout reduces the fitness of a cancer cell line
Resource: https://depmap.org/

Genes (652):
AAAS, AARS2, ABHD17A, ACTR5, ACVR1B, ADAT3, ADH5, ADNP, ADRM1, AHCYL1, AIFM1, AIP, AK2, ALDOC, ALG8, ANKRD11, ANKRD17, ANKRD49, ANTXRL, AP2B1, APEX2, APLNR, AQP7, ARHGEF5, ARMC5,
ARPP19, ARTN, ASNS, ATIC, ATP1B3, ATP23, ATP2B1, ATP5MC1, ATP5ME, ATP5PF, ATP5PO, ATRX, ATXN10, ATXN7L3, AURKAIP1, B3GAT3, B3GNT4, BAG4, BAP1, BARD1, BCS1L, BEND3, BICD2, BICRA, BLTP2,
BRAP, BRCA1, BRCA2, BRD7, BRD9, BRIP1, BRPF1, BTAF1, BTG1, C16orf86, C18ORF21, C19orf25, C1D, C1QBP, C3orf38, C9orf78, CA5A, CABIN1, CACNB3, CAD, CAMLG, CAMSAP2, CBX1, CCDC106, CCDC137,
CCDC144A, CCNC, CCND3, CCNF, CCNT1, CCP110, CD2BP2, CDC25A, CDC25B, CDCA3, CDIN1, CDK6, CDS2, CEND1, CENPF, CENPO, CENPP, CENPU, CENPX, CEP135, CEP85, CHCHD3, CHD1, CHTF18, CHTF8,
CHTOP, CIRSR, CIT, CLCC1, CMC1, CMIP, CMTR2, CNN2, CNOT2, COA3, COA5, COA6, COA7, COASY, COG2, COG4, COX10, COX11, COX19, COX4I1, COX6B1, COX6C, COXFA4, CPNE7, CREBBP,
CRYGD, CSH2, CSPG4, CTBP2, CTDNEP1, CTNNB1, CWC25, CXXC1, CYB5R4, CYC1, DARS2, DAXX, DAZAP1, DCAF15, DCTN1, DDX1, DDX31, DEPDC5, DHX29, DHX35, DICER1, DLGAP5, DLST, DMAC2, DNAJA1,
DNAJC13, DNLZ, DPH1, DPH6, DPY30, DRAP1, DROSHA, DSCC1, DSTN, EAF1, EARS2, EED, EEFSEC, EIF2AK4, EIF3K, EIF3L, EIF4H, EIF5B, ELOF1, EMC1, EMC4, ENO1, EP300, EPC1, EPC2,
ERAL1, ERCC4, ERCC6L, ETV5, EXOC8, EXT1, EXT2, EXTL3, EZH2, FAAP100, FAAP20, FAAP24, FAM161B, FANCA, FANCC, FANCD2, FANCE, FANCF, FANCG, FANCI, FANCL, FANCM, FARS2, FASTKD5, FBLIM1,
FGFR1, FGFR2, FH, FKBP1A, FLOT1, FOSL1, FOXO3, FOXRED1, FRG2C, FRS2, GATAD2A, GATC, GCN1, GCSH, GET1, GET4, GFM1, GGTLC1, GLRX3, GMNN, GNB1, GNL1, GOLGA6D, GOLGA8M, GON4L,
GOT2, GPATCH1, GSDMA, GUCA2A, H2AC7, H2AC8, H2BC3, H3-3B, H3C11, HAPLN2, HAPSTR1, HARS2, HAX1, HCCS, HEATR3, HEMK2, HIGD2A, HIKESHI, HMGN1, HNRNPA1, HNRNPA1L2, HNRNPA2B1, HNRNPA3, HSD17B10, HSP90AB1,
HSPA14, HUS1, ICE2, IDH3A, IFITM2, IGF2BP2, IMMT, IMPDH2, INPP4A, INTS14, IPPK, IRS4, KAT7, KDM8, KEAP1, KGD4, KIAA2013, KIF14, KIF18B, KIF20B, KIF2C, KLF16, KMT2D, KNTC1, KPNA2,
KRABD5, KRTAP10-9, KRTAP5-1, KRTAP5-3, LARS2, LCMT1, LCN10, LDB1, LENG1, LENG8, LGALS9, LIAS, LIG1, LIG4, LIN37, LLPH, LRRC37A2, LRRC37A3, LSM14A, MAML2, MAPK1, MAPKAP1, MAPRE1, MARCHF9, MATR3,
MCMBP, MDC1, MDH2, MDM2, MDM4, MEAF6, MED10, MED7, MEMO1, MEN1, METTL1, MGAT1, MIB1, MICOS10, MICOS13, MIOS, MIPEP, MIX23, MRE11, MRM2, MRPL12, MRPL14, MRPL15, MRPL16, MRPL18,
MRPL19, MRPL20, MRPL23, MRPL24, MRPL28, MRPL3, MRPL46, MRPL47, MRPL50, MRPL58, MRPL9, MRPS17, MRPS18B, MRPS2, MRPS25, MRPS26, MRPS27, MRPS28, MRPS31, MRPS35, MRPS6, MRPS7, MRPS9, MSL1, MT2A,
MTERF3, MTFMT, MTHFD1, MTIF2, MTRF1L, MTX2, MXRA7, MZT2A, NAA30, NAA35, NABP2, NACA2, NARS2, NASP, NCOA4, NCOA6, NDE1, NDUFA1, NDUFA10, NDUFA13, NDUFA2, NDUFA5, NDUFA6, NDUFA8, NDUFA9,
NDUFAF4, NDUFB11, NDUFB4, NDUFB5, NDUFB8, NDUFC1, NDUFS1, NDUFS2, NDUFV2, NFKB2, NFKBIE, NGRN, NIPBL, NME2, NOA1, NR2C2AP, NSMCE2, NSMCE4A, NSRP1, NSUN4, NUP35, NUTM2A, NXT1, OGA, OLFML3,
OR10A4, OR1E2, OR2V1, OR4C46, OR51I2, OR7G1, OR8A1, ORC3, OST4, OTUB1, OTUD5, OXSM, PABIR1, PAGR1, PALB2, PARP1, PARS2, PAXIP1, PCNP, PDCL, PDCL3, PDPR, PDS5A, PDS5B, PHF12,
PHF6, PHIP, PIK3R4, PIN4, PLCG1, PMM2, PMVK, PNISR, PNKP, POLE3, POLG, POLG2, POLQ, POLR1G, POM121, POT1, POTEH, POU2F1, PPIH, PPM1D, PPM1G, PPME1, PPP2R2A, PPP6R2, PQBP1,
PRAMEF18, PRB2, PRCC, PRDM10, PRKAR1A, PRKCSH, PRPF39, PRR30, PRRC2A, PSME3, PSMG1, PSTK, PTBP1, PTCD1, PTMS, PTP4A1, PTTG1, QRICH1, QRSL1, RAB7A, RAF1, RARS2, RBSN, RCC1L, RDM1,
REV3L, RFWD3, RHBDF1, RICTOR, RIF1, RMI2, RMND1, RNASEH2A, RNASEH2C, RNF11, RNF123, RNF168, RNF7, RPIA, RPL22L1, RPUSD3, RPUSD4, RSRC2, RTN3, RTRAF, RTTN, SAFB, SCO2, SDHA, SDHAF2,
SDHB, SEPHS1, SEPHS2, SET, SETD1B, SETX, SFTA2, SHOC2, SINHCAF, SIVA1, SLC16A1, SLC16A5, SLC25A19, SLC25A26, SLC25A28, SLC31A1, SLC35A1, SLC35A2, SLC35B2, SLC35C1, SLX4, SLX9, SMARCA4, SMARCC2, SMARCD1,
SMURF2, SNRPA, SOCS5, SOS1, SOX9, SPAG5, SPATA31A3, SPTY2D1, SRD5A3, SREK1, SRRD, SRSF9, SSBP1, STAG2, STK11, SUPT20H, SUZ12, TADA1, TADA2A, TADA2B, TAF13, TAF1D, TAF5L, TAF6L, TBC1D28,
TBX2, TDP2, TEDC1, TEDC2, TEFM, TFAP4, TFG, TGIF1, THAP12, THAP5, THRAP3, TIPRL, TKT, TMEM165, TMEM242, TNNT2, TOMM70, TPM2, TRAF2, TRAF3, TRAPPC2L, TRIP13, TRMT10C, TRMT6, TRMT61A,
TRNAU1AP, TRUB2, TSEN34, TSLIG2, TSLIG3B, TUBB4B, TUBD1, TUBE1, TWF1, TWIST1, TWNK, UBAP2L, UBB, UBE2F, UBE2J2, UBE2Q1, UBE2S, UBE2T, UBE3D, UBIAD1, UBR5, UCHL5, UGCG, UGP2, UMPS,
UNC45A, UQCR10, UQCRB, UQCRQ, USE1, USP1, USP18, UTP14A, UXS1, VEZT, VMA21, VPS16, VPS36, VPS45, VPS52, VPS53, VPS54, VPS8, VTI1B, WAC, WAPL, WARS2, WDR26, WDR4, WDR47,
WDR48, WDR89, XRCC1, XRCC2, XRCC4, XYLT2, YEATS2, YJEFN3, YPEL1, YWHAG, ZBTB2, ZC3H3, ZEB2, ZFC3H1, ZMIZ1, ZMYM3, ZNF143, ZNF169, ZNF236, ZNF284, ZNF593, ZNF622, ZNF705B, ZNF91, ZNHIT1,
ZRANB2, ZWILCH
